Isurus paucus: curated Gene Ontology annotations
Source: UniProt-GOA
Evidence codes: ISS sequence or structural similarity

mitochondrial inner membrane (cellular component, GO:0005743)
- mt-cyb (Cytochrome b): located in, ISS
